# negative regulation of immunoglobulin production

Organism: Macaca mulatta
Source: Gene Ontology annotations
Aspect: biological process
Evidence codes: IEA electronic annotation

Any process that stops, prevents, or reduces the frequency, rate, or extent of immunoglobulin production.

Genes annotated directly: involved in, IEA (4):
- CD22 (CD22 molecule)
- FCRL3 (Fc receptor like 3)
- IL33 (interleukin 33)
- TMBIM6 (transmembrane BAX inhibitor motif containing 6)

Further genes annotated to more specific terms (1):
- PARP3 (poly(ADP-ribose) polymerase family member 3)

Identifier: GO:0002638
Synonyms: down regulation of immunoglobulin production; down-regulation of immunoglobulin production; downregulation of immunoglobulin production
Parent terms: is a regulation of immunoglobulin production; is a negative regulation of production of molecular mediator of immune response
Regulates: negatively regulates immunoglobulin production
Child terms with annotated genes: negative regulation of isotype switching (1)
